regulation of cortisol biosynthetic process
Mus musculus, Gene Ontology annotations

Any process that modulates the frequency, rate or extent of cortisol biosynthetic process.

Identifier: GO:2000064
Synonyms: regulation of cortisol biosynthesis; regulation of cortisol formation; regulation of cortisol synthesis
Parent terms: is a regulation of ketone biosynthetic process; is a regulation of glucocorticoid biosynthetic process; is a regulation of alcohol biosynthetic process
Regulates: regulates cortisol biosynthetic process
Child terms with annotated genes: negative regulation of cortisol biosynthetic process (4); positive regulation of cortisol biosynthetic process (1)
Aspect: biological process
Evidence codes: IEA electronic annotation; IMP mutant phenotype; ISO sequence orthology

Genes annotated directly (2):
- H6pd (hexose-6-phosphate dehydrogenase (glucose 1-dehydrogenase)): involved in, IMP PMID:16356929; IEA; ISO
- Dgkq (diacylglycerol kinase, theta): involved in, IEA; ISO

Further genes annotated to more specific terms (5):
- Wnt4 (WNT family member 4)
- Rest (RE1-silencing transcription factor)
- Bmp5 (bone morphogenetic protein 5)
- Bmp2 (bone morphogenetic protein 2)
- Dkk3 (dickkopf WNT signaling pathway inhibitor 3)
